Organism: Homo sapiens
Source: GenCC gene-disease validity submissions

Genes (1):
- ATL1 (atlastin GTPase 1): moderate (autosomal dominant, Ambry Genetics); definitive (autosomal dominant, ClinGen) PMID:11685207 PMID:12499504; strong (autosomal dominant, Labcorp Genetics (formerly Invitae)) PMID:14506257 PMID:15184642; strong (autosomal dominant, PanelApp Australia) PMID:21194679 PMID:22340599

Disease: neuropathy, hereditary sensory, type 1D
Identifier: MONDO:0013381
